# cell junction maintenance

Organism: Sus scrofa
Source: Gene Ontology annotations
Aspect: biological process
Evidence codes: IEA electronic annotation

The organization process that preserves a cell junction in a stable functional or structural state. A cell junction is a specialized region of connection between two cells or between a cell and the extracellular matrix.

Genes annotated directly (1):
- CLDN1 (claudin 1): involved in, IEA

Further genes annotated to more specific terms (41):
- AFDN (afadin, adherens junction formation factor)
- BSN (bassoon presynaptic cytomatrix protein)
- C1QL1 (complement C1q like 1)
- C1QL2 (complement C1q like 2)
- C1QL3 (complement C1q like 3)
- C1QL4 (complement C1q like 4)
- CADM1 (cell adhesion molecule 1)
- CBLN1 (cerebellin 1 precursor)
- CBLN2 (cerebellin 2 precursor)
- CBLN4 (cerebellin 4 precursor)
- CD177 (CD177 molecule)
- CNTNAP1 (contactin associated protein 1)
- CSF1R (colony stimulating factor 1 receptor)
- DLG1 (discs large MAGUK scaffold protein 1)
- DLG2 (discs large MAGUK scaffold protein 2)
- DSC1 (desmocollin 1)
- DSP (desmoplakin)
- ERC1 (ELKS/RAB6-interacting/CAST family member 1)
- ERC2 (ELKS/RAB6-interacting/CAST family member 2)
- F2R (coagulation factor II thrombin receptor)
- F2RL1 (F2R like trypsin receptor 1)
- FERMT2 (FERM domain containing kindlin 2)
- INAVA (innate immunity activator)
- KIF13B (kinesin family member 13B)
- KIF14 (kinesin family member 14)
- KIFC3 (kinesin family member C3)
- KIRREL1 (kirre like nephrin family adhesion molecule 1)
- MPP2 (MAGUK p55 scaffold protein 2)
- MTSS1 (MTSS I-BAR domain containing 1)
- PKP1 (plakophilin 1)
- PLEKHA7 (pleckstrin homology domain containing A7)
- PLXNA4 (plexin A4)
- PRICKLE1 (prickle planar cell polarity protein 1)
- PRTN3 (proteinase 3)
- RAB3A (RAB3A, member RAS oncogene family)
- RIMS1 (regulating synaptic membrane exocytosis 1)
- RIMS3 (regulating synaptic membrane exocytosis 3)
- SHANK1 (SH3 and multiple ankyrin repeat domains 1)
- SYNGAP1 (synaptic Ras GTPase activating protein 1)
- TANC2 (tetratricopeptide repeat, ankyrin repeat and coiled-coil containing 2)
- WHRN (whirlin)

Identifier: GO:0034331
Parent terms: is a cell junction organization; is a cellular component maintenance
Child terms with annotated genes: cell-cell junction maintenance (19); maintenance of synapse structure (22)
